# ZNF385B (zinc finger protein 385B)

Organism: Homo sapiens
Source: ChEA3 tissue library, lymphatic
Content: genes co-expressed with the factor in samples of this tissue

Co-expressed genes (300):
SLC22A3, DEFB132, CD209, GLYATL1P2, MAGEA1, UGT2B11, GLYATL1P4, GLYAT, CLEC4G, RP11-1174L13.2, DSC1, MGAT4D, RP11-305E17.4, CEMIP, GLYATL1, CLGN, LGMN, ALX4, SAR1B, STX19, RP11-468N14.3, PRAMEF34P, CNGB3, TIMD4, RPL35AP23,
IGKV6D-21, CLDN12, SLC6A11, RP11-317B17.4, SOX8, RP11-507D14.4, MIA3, GPR143YP, SLC10A1, ZPLD1, ALDH6A1, RP11-536C10.20, MESP1, IGHJ4, GABRB3, POTEB, CREG1, TDRD6, ALOX12B, NDRG1, RP11-597M17.3, NPM1P26, SLCO1C1, C9orf152, CCL15,
ANKRD30BP1, KRTAP19-8, LIN7A, SLC22A2, RP4-744I24.4, NADK2, CXADRP2, GS1-124K5.7, DCLK3, UGT2B10, IGHJ3, FBXO28, CXCL16, GAGE13, OVOL2, OR4D10, STYXL2, UGT2B15, MPC2, QRFP, RPS20P4, LRRC55, CYP2C19, RP11-22C11.1, UGT2B24P,
OR7A5, PLA2G4F, ARG2, HEBP2, RP1-206D15.5, AC008171.1, TACR1, CLDN25, OR2D3, ACOX2, RHOU, FGFRL1, CHPT1, RP3-423B22.5, LIFR, ANKRD31, SLC22A1, RAB6C-AS1, ALDH9A1, BAIAP2L1, OR8F1P, SELENOP, EGF, SLCO1B3, GALNT9,
COX6B1P5, CARTPT, NKX3-1, OR52E8, ARHGAP42P1, RP11-269G24.7, MAGEA2B, RP4-800M22.2, TRIM53AP, RAD51AP1P1, CTB-179I1.2, YRDCP1, DNASE2B, ELOVL7, RP11-566K19.8, RP11-820K3.4, C1orf116, CLEC4GP1, RP11-566K19.11, SYCE3, DIO1, PAPPA2, RPL7P17, LCA5, ACADSB,
LAMA3, AC069542.1, RP11-1060J15.3, UGT2B28, OR8G3, RP11-568K15.2, SPDEF, FNDC7, CTD-2613O8.1, PLPP6, RNASE1, RP3-425P12.4, RP1-128O3.5, RP11-382D8.3, NT5C1B-RDH14, FCF1P7, AZGP1P1, EPB41L4B, MUC6, TM6SF2, OPRPN, KLKP1, SORD, TMEM125, CYB5A,
CLDN8, RP11-330M2.3, PDE10A, FAM9A, DKK4, RPL39P, ZMYND19P1, MNMIP1, KLK4, CTD-2218G20.1, CR1L, AMD1, PLPP5, SETD7, ALB, AFP, RP11-769N21.2, KRT8P23, AC018865.11, HAPLN4, USP24P1, CCL21, ATP5PBP1, MASP1, RP11-15B17.2,
PON1, RP11-326A13.3, CGA, IGHV1OR15-6, FETUB, NDUFB4P3, RP11-611O2.2, RP11-140C18.2, RP11-349G13.1, LELP1, RP11-18B3.2, PLEKHH1, MTCO1P6, DPRXP4, IGKV7-3, KLK2, SLC22A10, RP11-365D9.1, RAB4A, ABCC4, GS1-388B5.3, AKR1B10, TRIM53BP, UGT1A9, MTND5P25,
WSB2, RP11-599B13.9, RP11-227G15.6, KRT16P1, KRT16P3, SLC1A2, EML5, CROCCP5, TRIM49D2, IQUB, UGT1A3, AC073476.1, ACACA, TRIM36, KRT16P2, KLK3, SNRPCP4, RP11-726G23.12, ARFGEF3, FMO8P, HES6, OR8G5, GPR158, PON3, TMPRSS2,
CLDN7, RP11-162G10.1, AHSG, ABHD2, RP11-330L19.2, RPL21P136, ANGPTL7, CYP4A22, CRB3, MAGEA12, RP11-677N16.1, RP11-17P16.2, C1orf21, F13B, CYP4F27P, LIMCH1, TRIM49D1, TUBB3P1, PCDHGB9P, VN1R65P, FOXD4, RPL13P4, SNRPEP8, FPR3, MARK2P9,
GDF15, RPL12P20, AOC2, AKR1B10P1, RP1-152L7.8, RP11-405L18.4, MAGEC2, RP11-32B5.2, TRAJ21, RP11-113K21.1, PKLR, NKX1-2, GAMT, AZGP1, PGBD4P8, KB-1562D12.3, RP11-568G11.5, RP11-485O14.1, ANXA10, MBOAT2, RP11-662B19.1, RP11-177N22.2, GTF2IP3, TTR, MAOA,
PGM3, RP11-744K17.8, CYP17A1, AC010091.1, OR52E4, DHRS13, RP11-137L10.5, RP11-55K22.2, PLA2G12A, SERPINC1, ADCY10, FOXA1, SP9, RPL12P21, RP11-101B14.1, FGFBP3, SLC51A, KRT8, IDH1, ODC1, RP11-404G16.2, B3GNT4, GAGE12F, GAGE12G, BNIP5
